Organism: Homo sapiens
Source: Harmonizome dataset PFOCR Pathway Figure Associations 2024
Set type: pathway
Association: protein-pathway associations extracted from figures in published literature
Measurement: association by literature curation

Genes (7):
- GLI2 (GLI family zinc finger 2)
- GLI3 (GLI family zinc finger 3)
- IHH (Indian hedgehog signaling molecule)
- PTCH1 (patched 1)
- RUNX2 (RUNX family transcription factor 2)
- SMO (smoothened, frizzled class receptor)
- SOX9 (SRY-box transcription factor 9)

Gene list: PMC10740873__F2
Ihh signaling pathway in regulating osteoblast differentiation (refer to Pan et al (Pathway Figure Optical Character Recognition, )
Study: PMC10740873
Link: https://pfocr.wikipathways.org/figures/PMC10740873__F2.html
